Organism: Drosophila melanogaster
Source: Gene Ontology annotations
Aspect: biological process
Evidence codes: IBA biological aspect of ancestor

Genes annotated directly (2):
- Mvl (Malvolio): involved in, IBA
- SPoCk (Secretory Pathway Calcium atpase): involved in, IBA

Further genes annotated to more specific terms (1):
- CG42542 (uncharacterized protein)

GO term: manganese ion transport
The directed movement of manganese (Mn) ions into, out of or within a cell, or between cells, by means of some agent such as a transporter or pore.
Identifier: GO:0006828
Parent terms: is a transition metal ion transport
Child terms with annotated genes: manganese ion transmembrane transport (3)
